Organism: Caenorhabditis elegans
Source: WormEnrichr library Anatomic Associations WormBase 2018
Set type: genes associated with an anatomical structure

Genes (52):
- dmd-6 (DM domain-containing protein)
- mocs-1 (Molybdenum cofactor sulfurase)
- F09G2.2 (Protein CNPPD1)
- nlp-22 (Neuropeptide-Like Protein)
- clhm-1 (Calcium homeostasis modulator protein)
- hsp-90 (Heat shock protein 90)
- flp-5 (GAKFIRF-amide)
- unc-62 (Homeobox protein unc-62)
- asps-1 (TUG ubiquitin-like domain-containing protein)
- F42A8.1 (uncharacterized protein)
- lips-7 (LIPaSe related;Triacylglycerol lipase)
- flp-3 (TPLGTMRF-amide)
- pinn-4 (Peptidyl-prolyl cis-trans isomerase)
- glb-13 (Globin-related protein glb-13)
- dcap-1 (mRNA-decapping enzyme 1)
- daf-28 (uncharacterized protein)
- nurf-1 (Bromo domain-containing protein;Bromodomain-containing protein;DDT domain-containing protein;Nucleosome-remodeling factor subunit NURF301;Nucleosome-remodeling factor subunit NURF301-like)
- wee-1.3 (Membrane-associated tyrosine- and threonine-specific cdc2-inhibitory kinase wee-1.3)
- rad-23 (UV excision repair protein RAD23)
- ceh-37 (Homeobox domain-containing protein;Homeobox protein ceh-37)
- kcc-3 (Amino acid permease;Potassium/chloride cotransporter 3)
- flp-6 (QQDSEVEREMM)
- nlg-1 (Carboxylesterase type B domain-containing protein;Neuroligin-1)
- egl-18 (Putative transcription factor egl-18)
- let-418 (Protein let-418)
- sli-1 (E3 ubiquitin-protein ligase CBL)
- daf-16 (Forkhead box protein O)
- unc-130 (Forkhead box protein unc-130)
- sod-2 (Superoxide dismutase)
- chd-3 (Chromodomain-helicase-DNA-binding protein 3 homolog)
- fkh-9 (Forkhead transcription factor fkh-9)
- elt-6 (Transcription factor elt-6)
- gcy-17 (Receptor-type guanylate cyclase gcy-17)
- pqn-21 (C2H2-type domain-containing protein)
- egl-17 (uncharacterized protein)
- lmd-3 (LysM domain-containing protein;Oxidation resistance protein 1)
- qdpr-1 (Dihydropteridine reductase)
- klp-12 (Kinesin-like protein klp-12)
- nhr-80 (Nuclear hormone receptor family member nhr-80)
- chhy-1 (Chondroitin hydrolase)
- daf-19 (RFX-like transcription factor daf-19)
- flp-8 (FMRF-Like Peptide)
- sod-3 (Superoxide dismutase)
- nas-7 (Zinc metalloproteinase nas-7)
- lir-1 (BED-type domain-containing protein;LIn-26 Related)
- dlc-1 (Dynein light chain 1, cytoplasmic)
- ric-19 (Resistance to inhibitors of cholinesterase protein 19)
- egl-44 (TEA domain-containing protein;Transcription enhancer factor-like protein egl-44)
- lon-1 (Protein lon-1;SCP domain-containing protein)
- ceh-14 (LIM/homeobox protein ceh-14)
- fust-1 (RNA-binding protein FUS)
- sox-2 (HMG box domain-containing protein;Transcription factor sox-2)

Gene list: head(WBbt:0005739)
